# RPD3

Organism: Saccharomyces cerevisiae
Source: YeastEnrichr library PPI Hubs BioGRID 2018
Set type: interaction partners of the named gene

Genes (89):
ACC1, ASC1, ASH1, ATG3, BFR1, BMH1, BMH2, CCR4, CCT2, CCT3, CCT4, CCT5, CCT6, CCT7, CDC45, CKA1, CKB2, CMR1, COQ6, CPR1, CPR6, CPR7, CTI6, CYC8, DEP1,
DHH1, DSN1, EAF3, ECM5, ESS1, GCN5, GIS2, GRX5, HAC1, HHF1, HHF2, HHT1, HHT2, HOG1, HSP104, ILV2, MMS22, MOT1, MPT5, MTC1, NRD1, NUP170, PFK1, PHO23, RAD53,
RCO1, RPB3, RPC82, RPD3, RPL17A, RPL33A, RPL35A, RPL6B, RPP2A, RPP2B, RPS12, RPS16B, RPS6B, RXT2, RXT3, SAP30, SBP1, SDS3, SET1, SIN3, SIP2, SNT2, SPT10, SRO9, SSB2,
STO1, TAF4, TCP1, TOP1, TOS4, TUP1, UBC, UBP8, UME1, UME6, VAM6, VPS1, WHI5, XBP1
